Organism: Mus musculus
Source: miEAA, miRTarBase mature

microRNAs (6):
mmu-miR-344e-3p, mmu-miR-410-3p, mmu-miR-344d-3p, mmu-miR-181a-5p, mmu-miR-223-3p, mmu-miR-24-3p

microRNA set: Fbxl20
